Organism: Homo sapiens
Source: GTRD 20.06 (part 6 of 9)
Method: at least one ChIP-seq meta-cluster of the factor in the promoter, -1000 to +100 bp from the transcription start site

Bound genes, continued:
SLC35A3, IFT172, CDH12, CASD1, LOC112267969, ENSG00000269054, BMS1P4-AGAP5, TCL1B, LOC124904114, ENSG00000255144, TK1, RAD23B, WDFY3-AS1, ENSG00000246323, PERM1, BHLHE40-AS1, TAF7, SERHL2, ENSG00000261691, ENSG00000258658, CACFD1, PLCB3, CAT, ENSG00000267144, AC022960.2,
ENSG00000254699, LINC02530, ALG8, UTS2B, DYRK4, PTPRF, RIPK2, AC136475.7, LRRC37A16P, ATRAID, ENSG00000213310, EME1, AC020978.4, SLC25A5-AS1, SF3B5, ENSG00000251105, RAD51C, SLC43A2, ZBTB3, PGAP4, EXOC4, TBC1D24, MICALL1, TRAJ28, ENSG00000213761,
RN7SKP193, KPNA6, AC009831.3, CTNNA1, GJB3, MTCP1, SPSB4, SNORD94, COG6, AL160411.1, MLNR, DLST, ENSG00000270149, ENSG00000280233, PRDX5, LOC101928618, FAM241B, PPP1R3F, DCAF7, RNASE9, ENSG00000283196, RAB36, SV2C, ZNF580, ENSG00000277427,
AHR, DUSP11, SLC9A3, REL-DT, NRG1, LOC124903398, PGLYRP4, LRRC37A6P, POLR2F-AS1, ABLIM3, DGAT2, RAC3, SNRNP27, ZNF804B, IKBKB, IGLV6-57, SSTR5, SLC35B3, ZNF793-AS1, SHISAL2A, ENSG00000219928, CREG2, AL355314.1, ENSG00000273340, JPT2,
SLCO4A1, NPRL3, PIGC, ENSG00000269035, HAR1B, PIK3CA, CRLF1, COPG2, LOC105377134, KIZ, TRDMT1, ENSG00000283251, SCML1, AC005355.1, APMAP, UFD1, ABL2, ENSG00000213368, PCGF6, ZMAT3, PTH1R, H2AC20, ENSG00000280046, ZNF732, MIA2,
DUT, AC100830.2, LRRC37A, ESYT1, CCDC112, ERVE-5, SCRN2, RN7SL670P, PHF14, ENSG00000280389, AC051619.4, BDKRB1, PEX11A, PRICKLE4, CHMP7, SOAT1, ENSG00000248925, ZNF681, RIN1, FBF1, ENSG00000226510, SHC1, LINC03046, BANP, FAM135A-AS1,
SPACA9, NT5C2, SLC16A9, ATP5PD, DUOX1, ENSG00000278650, ENSG00000213391, EPRS1, TPM3, HEXA, KIF22, ENSG00000275372, TIMM23B, TTC17, VPS28, AC004594.1, LRP8, AP001469.2, RNF217, TAF3, SPAM1, AP001062.2, AC087741.1, ADAMTS19, SSBP4,
SGK3, FLRT2, CRYZL2P-SEC16B, SPDL1, RN7SL726P, GAA, SNAI1, ENSG00000283321, SNX25, PPP2R5CP, RPS4XP18, FUBP1, GDNF, NLRP1, ANKRD9, ZNF143, ARAP3, PINK1-AS, CYRIB, SPATA6, DAGLB, FEZF1, MPI, PTPN5, NRXN1,
LOC101927708, RPS6KB1, MYL11, ALCAM, ZNF713, ANK1, KLK7, DNAI3, SCTR, ZNF488, MIPEPP3, C1QL4, LINC02008, HOXB9, RPUSD1, RNU4-50P, JPH3, PALM3, ZNF296, DBIL5P, MT1JP, TNFSF12, RPA1, SKA1, LINC01117,
SEC1P, SMC2, CRYBG2, LINC02068, ENSG00000234644, ENSG00000176222, SASH1, AC100827.4, TMEM205, CAPN3, VSX1, SH3GL3, YIPF7, CEPT1, ENSG00000268230, FPGS, ZNFX1, LINC02166, TRBV18, NOP53, LGR5, TPK1, BLMH, NSRP1, S100A13,
GPATCH3, ERICH6-AS1, AL133268.3, RNU6-285P, TIMM17A, AC008115.2, DHRS3, NIF3L1, VTN, NRXN2, CDK15, SLC60A1, TRAPPC2, PAPSS2, ECH1, ENSG00000240216, AC084864.1, ENSG00000269032, MIR200CHG, AKAP13, GOT1-DT, DDX19A-DT, SMIM1, HMGN1P33, TDRD10,
LHX5, SNRNP48, NKAPD1, MCM2, PLEKHG3, ENSG00000280987, ENSG00000229497, ENSG00000279641, LRCH1, TMUB2, MARCHF7, ENSG00000262271, RFX1, RNF115, TRAFD1, ENSG00000256984, LIG4, RAP2A, LTO1, RNASE11-AS1, ENSG00000279084, AL133299.1, CDC73, BCAP31, ENSG00000272752,
ENSG00000224136, RASGRP1, ENSG00000235581, MINDY2, TMTC3, MATN4, CDC40, ENSG00000226314, ARID2, HNRNPA0, ENSG00000231668, GNAO1-DT, VPS8, MIR3195, ACADVL, CD69, COL24A1, KPNA3, LINC02614, ENSG00000273432, MIR4790, AUTS2, MIR6739, DNAAF4-CCPG1, CCNL1,
EPB41L2, DRC2, ADHFE1, RFFL, DEDD, RNA5SP181, LOC100422225, GAS2, ENSG00000270876, BMPR2, HHIP-AS1, NGEF, ENSG00000269800, AP001046.1, FBXO2, AC024267.6, GAMT, RASSF7, ENSG00000255515, ENSG00000253100, ENSG00000258504, VAMP3, FUNDC1, AC121338.1, FABP12P1,
ENSG00000235354, CHML, SOWAHD, ENSG00000261702, ANXA3, PRKCE, FGD6, GLA, CRPPA, ENSG00000263293, RNA5SP152, LRFN3, RNU6-397P, ENSG00000260188, BRSK1, TRPC7-AS2, VPS26A, LINC03199, TMEM50B, PRKG2, RNU6-307P, DRC4, RPS5P5, KCNG1, TSSC4,
KLC3, KIF15, ZFP37, AC068189.1, TMEM204, UBE2H, HSP90B2P, WDPCP, SCUBE2, ENSG00000273961, LIAT1, C1RL-AS1, HIGD2B, AP002433.1, EDRF1-DT, HPRT1, RBFA, GNB5, STARD6, FAIM, CENPU, ZG16B, XRCC3, AC011700.1, TP53RK,
LSR, RTL8A, ENSG00000259157, WASL-DT, DDX59-AS1, KCNK2, PDE4D, RNU6ATAC2P, CASR, RXRA, COA7, LINC02823, RNU6-132P, LATS2, ATP5MF-PTCD1, IL12A-AS1, SNHG20, DCAF6, ENSG00000279809, SEC61G, PPIAP68, ZNF530, ERBIN, NHSL3, ENSG00000272443,
ENSG00000271269, AL031848.1, AC005323.1, RPL23AP51, PAX9, RPE, STARD8, RNU2-52P, TMCC1, LINC02458, SPATA41, ADCYAP1, ENSG00000272556, CCN3, LINC01770, HOXB-AS1, ENSG00000274547, ENSG00000261778, CC2D2B, EIF3A, PLEKHA8P1, DDX31, AURKAIP1, POU6F2, AC009271.1,
FOXM1, SLC39A14, AP002770.1, NEMP2-DT, LIMA1, ENSG00000267433, AC093911.1, MRPS27, FBXO38, RPL7P25, AP1G1, ZFP41, Z97198.1, CDKN2D, LRMDA, SLC71A3P, GRHL2, AP000894.4, GNGT2, APBB3, PIK3R6, ENSG00000255513, ENSG00000258655, POMGNT1, TTC41P,
BOK, CACUL1, SNX30, TDG, MT-TP, ENSG00000227543, RBM27, AC007834.1, ZFHX2, CA5B, SLC25A5P1, SLC27A6, TRMT112P8, LGALS12, ENSG00000282527, LUC7L, POU4F3, TNFAIP1, ENSG00000255139, ANKDD1B, PHB2, ENSG00000255122, UGCG, MXRA8, ALS2CL,
RBM5, AMZ2, PRAME, KATNB1, CCDC90B, LNCMB2, LHX1-DT, RALB, NOL9, GRM7, ARHGEF2-AS2, ENSG00000250762, SNCAIP, LHX1, KLHL13, MIR4449, C6, TMOD4, BBX, TMPO, MIMS2, KCNQ1, ZNF692, CETN3, LINC01572,
ENSG00000228709, KCNF1, CHAF1A, ENSG00000239881, NFRKB, ENSG00000267691, CAPN15, AREG, KBTBD4, RN7SL716P, INHBA, RWDD1, LRATD2, ENSG00000252438, MTOR, FIRRE, ASPH, RNA5SP372, CRMP1, ZNF84, MCM5, TINAGL1, HFE, CAV1, SULT6B1,
CYP2T1P, TNRC6A, OR7E129P, COL4A6, AGBL3, LOC105376654, SEC23A-AS1, CSNK1G2-AS1, OTP, A1CF, MIR6815, SAMSN1-AS1, ENSG00000258197, CASC8, TTC19, CFAP298, ZC3H12C, SAXO3, RPL5P13, HTR5BP, ARID4B, LINC00690, AL008718.2, NSMCE1, MBOAT1,
AC004870.4, ENSG00000242588, ENSG00000279239, LINC01270, AC108462.1, SETD6, THUMPD2, ZNF768, AL031667.3, RN7SL222P, GRK4, TMEM256, RPLP1P9, AL590787.1, ZNF35, ATOH7, ZNF627, ZNF703, LINC01275, ENSG00000224616, ENSG00000271707, LOC105371430, RUSC1, LCLAT1, SP2,
MIR4520-2, ENSG00000279453, PARP4P3, SECISBP2, TRMO, UNC93B1, PLXNB2, IL31, GNB1-DT, NHEJ1, LINC01606, SPN, ENSG00000258793, WDR13, ENSG00000272710, ENSG00000234189, KAT14, TMEM132E, ENSG00000278966, AL355490.2, ENSG00000256311, TNK2, CIDEA, RNU6-1216P, GSTO1,
TARDBP, CCL27, LINC02381, ENSG00000224897, ENSG00000274884, TTLL11-IT1, NDUFB4P1, DYNC2H1, ENSG00000226886, ACP5, TTC9, FOXE1, ENSG00000264148, C19orf84, GAK, SRD5A1, ST6GALNAC6, LOC124906013, SACK1A, NR4A1, LZTS3, ENSG00000265451, SLC39A7, FRRS1, ENSG00000249679,
ENSG00000250432, LOC107985532, PSMC5, SRSF5, POLD2, LINC02613, NT5M, H3P1, ZBTB8B, KCNIP2-AS1, RAD51AP2, CYTH3, CLN6, SPIN2B, RBPMS-AS1, RESF1, MAF, ENSG00000202217, CXXC4-AS1, SFTPC, ENSG00000263063, PLEKHG4B, ENSG00000272721, ENSG00000259943, CERT1,
ENSG00000224352, JAM3, SLC13A4, BAIAP2L2, ZNF74, XTBD1, TBX15, ZNF100, ENSG00000249215, RNF139-DT, GNPTG, TAPT1, DHX58, MAP4K2, ENSG00000259117, HPS1, GSDMC, ZCCHC8, ENSG00000283518, EFCAB12, ZNF3, ENSG00000257477, ABHD8, AP2M1, ENSG00000261220,
RAB3GAP2, AFF3, PCDH10-DT, NCBP1, RBM14, ADAP1, RAB42, ARIH1, MYH14, GCNT1, LOC124900203, AL110503.1, AC116021.1, MRTFB, RNU6-271P, AL023806.1, EVL, ENSG00000183514, PHF20, ZFHX3, AC020656.2, ADGRE5, CFAP36, SLC7A6, IFT46,
BTBD6, NAXD, MLF1, ENSG00000231827, ARNT, DUX4L17, EIF4E1B, MIR4668, ENSG00000259603, TUBB2A, NID1, GRIN2C, ENSG00000280299, B4GALNT1, ENSG00000238324, STK32C, EPHA8, NAGS, LRIG1, LINC00933, DYNLT2B, PALM2AKAP2, TDRD12, GPAT4, RIC3-DT,
SEC24D, ENSG00000277502, RNU6-724P, SLC7A5, FSAF1, ENSG00000162685, RN7SL255P, HOXB-AS3, LSP1, USP7-AS1, ENOSF1, INSIG2, UGT1A10, SUN2, TSLIG1, POLR2M, SLC9A2, LOC124903629, LINC02404, ENSG00000234159, SGK1, ENSG00000236928, POLR3F, RBM20, ENSG00000270533,
AL157904.1, NELFCD, POMC, TMEM51-AS1, SNIP1, SLC10A3, HOXA13, AC114956.1, ARMCX5, AZI2, WDR47, AC131212.1, SLC46A3, LOC124900239, AKAP2, ENSG00000261884, ENSG00000252425, ENSG00000230457, ENSG00000256717, SPECC1, RARRES2, MIER2, NXN, ENSG00000270607, AC106873.1,
RPS19, ZNF83, LINC01258, MIR196A1, RBM48, ENSG00000251301, ZNF317, DDX60L, ENSG00000261375, SGMS2, NDRG3, E2F2, ENPP1, PIAS4, TAC1, RSRC1, TTPAL, TULP3, SLC71A1, PBX3, FAM174C, SLC15A2, PHTF2, NOCT, UBQLN1-AS1,
PHLDA3, TM9SF4, ENSG00000227663, AC009061.1, TMEM105, MKNK1, AOX1, STAT4-AS1, EFCAB7, ENSG00000260493, ENSG00000234816, PGBD4, FILIP1L, RMDN2, ENSG00000170409, ARHGAP6, ENSG00000225981, BRMS1L, B3GALT1-AS1, ENSG00000275945, COMMD2, PDE4D-AS1, MUC20, ABHD17B, ZNF414,
FAM111B, KIF18A, ENSG00000267110, PHYH, TPRG1, TIAL1, ENSG00000257048, DCAF15, MGAT5B, TWSG1-DT, STX8, AL683813.1, FOSB, ZFAND3-DT, LPAR1, NUP43, ANKH, SNORD2, BLTP3B-DT, ENSG00000225774, HMGB3P22, SUSD1, ENSG00000217897, CTSK, XPO6,
ZNF674, SELENOOLP, ZNF496, NFKBIA, LRRC8D, DYNC2LI1, MSANTD2-AS1, TNFRSF21, OR7E35P, TTYH1, GYPC, PRKCI, CA5BP1, PSIP1, CTTNBP2, LOC124900275, AC005899.5, CHRNA1, ENSG00000250770, ROM1, CEP135, TEX264, BYSL, ITGAX, RHBDD2,
SLC25A32, IRF1, AC007250.1, CYP4X1, PELI2, ENSG00000225122, FAM135A, PTEN, ADNP, CDK18, BCL2L2, CHPT1, MIR181C, P2RX1, ART5, DNALI1, ENSG00000249307, STK10, ZNF248, ESRRA, DRD2, GALNT7, ENSG00000250332, TOMM5, OCLN,
AMIGO2, PSMA5, ENSG00000271086, WDR43, CIAO3, AC006369.2, ENSG00000241690, LINC01871, ENSG00000237601, CSNK1A1L, PNPLA3, NOTUM, ENSG00000204055, ERF, ENSG00000236146, CFAP69P1, DIAPH3, TAS2R1, ZNF655, CFAP95, BOC, MMP26, AC120498.9, MON2, ENSG00000228288,
NIBAN1, LMX1B, CHODL, TFIP11-DT, TRIM8, GCH1, ENSG00000188280, MOSPD1, ENSG00000269646, DNAJC5B, GSN, ITGAE, LIF, AC016405.2, LOC105378333, RN7SL505P, AKIP1, RNU7-50P, HEXB, KLF6, CXXC4, SHD, APEX2, PLIN5, PGPEP1L,
AL365184.1, PSMD7, SFTA1P, ZNF76, GFRA1, ENSG00000203804, POLR1E, TMEM242, SLC30A4, ABRAXAS2, KIF5B, ENSG00000214330, SAMD13, MSH4, THAP5, PAX8, ENSG00000230682, CPOX, FAM217A, CYP11A1, ENSG00000232525, ETS2, LOC100421646, MT-TM, DVL2,
NAPEPLD, BORCS7, ENSG00000260992, SRPK2, LOC105374768, FAM78B, KRR1, FBXL4, ENSG00000255627, ENSG00000267174, SNORA3A, SULT1C2, NPNT, HTR2A, TENM4-AS1, AF213884.3, CLIC3, CDK2AP1, ZNF45, ENSG00000224231, CKS1B, LOC101929494, NPTX2, SLC4A1AP, RN7SL63P,
PPP1R2, ENSG00000212978, ANKRD36, MGAT4EP, STRADB, ENSG00000235655, RMP24, CEP83, AKTIP, SPMIP2, TMEM219, AC079313.2, FOXG1, ATXN1L, BAMBI, NLRP12, RMC1, ENSG00000213453, ISOC1, PC, RPS4XP16, SEMA3B, ENSG00000237719, MCPH1, SCN1A,
NDRG4, LOC100133252, CFLAR-AS1, ZNF185, FARP2, ENSG00000277966, PSMG3-AS1, LZIC, CRABP2, LOC101929270, DYNC1I2, MOXD1, CNOT6L, ENSG00000225807, HAT1, ENSG00000272662, MLF2, STK36, NSFL1C, KLF11, ENSG00000268173, ENSG00000269038, ENSG00000258130, MAN2B2, ENSG00000259370,
ENSG00000254692, BMAL2, RNU4-80P, UBXN2B, KLRG1, FGF13-AS1, COSMOC, LINC02366, ENSG00000274817, ODC1, LRRC74B, UVRAG, PIP5K1B, SMC3, RNU6-218P, NT5DC4, CCT8, MIR3913-1, ENSG00000188460, AC015853.1, CELF5, PLA2G4C, ENSG00000263013, TPH2, LOC124902573,
COL8A1, GPR156, ENSG00000228512, ABCC9, PSMG3, ENSG00000261084, AL158207.2, FAM156A, AL162595.2, A4GNT, ZNF91, RN7SKP260, SMPD1, FOXA1, CDH19, ENSG00000254498, TUBB4A, DAPK2, PHF7, ETFA, MRPL33, CNR1, RSAD2, ENSG00000251635, NXPE1,
MT-TC, ENSG00000262222, SIKE1, PRRG2, MEGF8, STXBP5, RAB9BP1, AL139420.2, PACRG-AS3, QRFPR, AL355075.3, LRRIQ1, LINC00943, ISCA1, FCGR2A, ZNF669, RAET1E-AS1, EPN3, GLYR1, MIR4322, ZNF426-DT, AQP4, FABP3, RNVU1-7, SLC38A8,
RNU6-460P, EMG1-1, FOXN2, ENSG00000228816, GABPB1, AC010186.3, BORCS8, SULT1A1, ENSG00000259753, C1orf74, NPAP1P6, ENSG00000225813, RNU1-38P, MIR98, SELPLG, GSC, EMC10, VCAN, CNOT8, KANSL3, TWF2, AC009093.2, CRY2, GSTT4, ENSG00000253224,
TMEM74, LINC02518, SIRT6, CCR5, GALNS, UBR7, ENSG00000273025, ENSG00000229256, POLR2C, ENSG00000228917, RNU6-1175P, POU4F2, TAPBPL, NOG, SAFB, PARL, TMCO1, RNU6-1013P, B3GNT5, RNU6-430P, MRNIP, TXNRD1, ENSG00000156273, STAG3, WASL,
TWIST2, NTRK1, RALYL, TF, AANAT, KNSTRN, ENSG00000249798, FRZB, ENSG00000280034, EDRF1, ONECUT3, SEC14L4, ABCB5, RBM26-AS1, AC008753.2, ENSG00000271741, MIR4486, MYNN, TST, TARID, KCNS2, ORC1, HCRTR1, ADGRE2, C20orf141,
LOC100288001, GSK3B-DT, COG2, PRIMPOL, TMEM67, SNHG3, MIR1203, RPL9, PROZ, NPHP3-AS1, LINC02105, ENSG00000219487, SNAPC5, AL158847.1, CRADD, AC091564.5, GRIA2, HNRNPMP2, ISLR2, ENSG00000231398, TEAD1-AS1, ENSG00000063587, SHBG, CALCR, PFDN1P2,
STARD13, NME1-NME2, ENSG00000259241, RNA5S6, AC084125.1, AMZ2P1, ENSG00000218073, ENSG00000256763, TRAPPC6B, RAB4A-AS1, ANGEL2, SLC22A11, CPSF7, LOC100419928, TEX2, RHOD, ADAMTS2, LOC101060000, ENSG00000282682, DKK3, CCNDBP1, TRIP4, AC015908.4, COX20, ENSG00000223401,
LINC02944, DPH1, MIR3153, HDAC3, ENSG00000269354, EXOSC4, RNU4-1, AP002478.2, ENSG00000228616, LOC100421751, NFYA, SDSL, PDE3B, ATP6V0E1, SYCP2, TMEFF2, ADRA1B, ENSG00000228903, SARM1, ASS1, AC005606.2, CYB5A, ACAP3, ENSG00000280432, JDP2,
SCN5A, MIRLET7IHG, ENSG00000232608, ENSG00000253563, TIMM22, NLGN2, SCIRT, H1-4, RNVU1-22, SLC12A2, ENSG00000248127, SLC2A9-AS1, C2CD4C, ATP6V1G3, SCARA5, PLIN1, MT1F, ZFAND2A, TRPT1, FNDC4, ENSG00000259489, TDRD7, PROX1-AS1, TEPSIN, AL356019.1,
ENSG00000231513, ECI1, HTR3C, DNAJC3, RNF149, LYPLA2, CTSH, ARHGAP32, EXOC3L1, MIR194-2HG, H3C7, LOC124906209, HIBCH, HSD3B7, SRFBP1, LINC01502, SSTR1, IRS4, TBC1D9, AL161638.2, IFT52, REXO4, CCDC88A, C8orf33, ENSG00000232259,
EAPP, ALDH1L1, ENSG00000283563, SLC26A1, LOC105370532, ENSG00000270330, WDR87BP, VPS33B-DT, FRMPD2, TFAP2D, EGFLAM-AS4, ENSG00000283224, SMIM2-AS1, ENSG00000279126, TMEM62, ENSG00000237821, COPS8-DT, OR6R1P, IGHV3-16, RAET1G, PNMT, ENSG00000272459, ALDH1A2, ATP13A3, NDUFB2,
EIF4E, DDHD2, FZD9, TOP1, ALDOB, ENSG00000273244, DESI1, EFCAB9, ANKRD29, USP38, UCP2, BTBD7P2, ENSG00000215368, MCC, CENPK, USP42, CNIH2, NARF-AS2, NPDC1, ENSG00000206120, MRPL57P1, SRPRA, ENSG00000251161, AL592431.2, CCNL2,
H1-9P, ENSG00000228056, DLK1, DHRS11, COX15, NOL3, PPIL3, ATP6V1G1P2, GAS1RR, HDLBP, TCOF1, EIF4EBP3, AF038458.2, ENSG00000255457, CHD4, DANCR, SNRPF, ENSG00000204872, ENSG00000267228, NOSIP, TMX3, ENSG00000226592, ENSG00000225511, LOC100130714, RPL17P41,
ERRFI1, PHC2, AC246680.1, ENSG00000279504, ENSG00000269533, CTBP2, FERMT2, CCNB1, RAB3IL1, TIGD7, FAAP20, CT69, RSPO2, AC117498.1, CETN2, IGKC, SYPL1, ENSG00000122872, SRSF8, CFAP58-DT, NDUFS7, ENSG00000259755, H1-2, RNU5D-2P, ENSG00000267002,
PLK5, MAN2B1, XPNPEP3, NUTF2, SLC37A3, RALBP1, MYOM1, ENSG00000283299, GPANK1, KIN, ENSG00000266899, RNFT2, DPH3, RNF157-AS1, ENSG00000226644, PTGER2, RPS17P2, ENSG00000224149, FAAP100, AL358613.2, IRF2BP1, EEF2, MIR7974, GINS2, ESF1,
ADAMTS20, MNMIP1, DRG1, ENSG00000225779, ENSG00000275198, BAD, BEX2, TYMSP1, VCF2, CARHSP1, RPL5, ZNF75A, ENSG00000274647, B3GNT9, EDDM3A, CD72, RPS12P18, HSPH1, SP9, MED21, ADAMTS10, SEPTIN1, EPHA4, LINC00165, ESRRG,
CEACAM21, ACYP2, AP001922.2, ENSG00000263917, TG, HSD52, IRAG2, OPRL1, SLC35B4, IDE, LOC100505942, TRIM11-AS1, COL6A2, AC026691.1, AC006449.2, SOX8, ARHGAP33, ARPC1A, TLN1, ENSG00000226856, ZNF554, PHLPP1, MAP3K2, STMP1, TAAR7P,
CDIPTOSP, IGLJCOR18, PACSIN3, MIR4639, N4BP3, PTPRB, RPS2P40, EPOR, MGAT2, PLSCR3, RASGRF1, ENSG00000276100, PEX10, ENSG00000268364, PLA2G7, PLCB4, ENSG00000246100, HDDC3, ENSG00000237887, ENSG00000259100, FAM86B3P, PIN1-DT, TIFA, AL645608.8, RIN2,
FXYD6-FXYD2, FCRL6, DBX1, CNBP, MTUS2, RIPK4, AC027279.2, CITED2, SLFN13, CNP, SLC22A4, ENSG00000243491, ENSG00000196295, CAV2-DT, AC091849.2, AL162311.1, CCDC28A, ANTKMT, C15orf61, PRORP, RAB37, GSTP1, RBM6, RRP15, CRBN,
MTCO2P23, PRL, SPDYC, TP73, ENSG00000232908, LOC112268411, AD000671.3, SYT1, FRG1CP, ENSG00000249779, AC103952.1, PRDM4, USP21, ENSG00000259630, HPAT5, IGFN1, HOXA11, ENSG00000281162, CSNK1G3, MED12L, IL34, NAGA, AC091212.1, ZNF616, PRAC1,
RCL1, MAP3K1, ZBED4, SNX15, HIPK2, NT5C3A, ENSG00000274265, RIOK3, ENSG00000185074, STIP1, FAM219B, AP2B1, RBBP8-AS1, AC010654.1, BATF2, PANX1, ENSG00000225938, SS18L2, SNORD13, LOC107984399, PRR14, LINC01904, LINC01336, SEPTIN7, PHYHIPL,
ZNF497, OFD1P17, AL020997.2, USP18, CCNA1, BMP2K, DENND2A, CDKN2AIP, LOC124900347, LOC105369728, ENSG00000280603, AC016396.2, H3-3A, TMSB4X, COL12A1, ZNF792, ENSG00000277290, IFT56, CDCA3, ARHGEF3, SH3TC1, RBM23, TRNAU1AP, ZNF709, ISCU,
ENSG00000145391, TUBA1B, ENSG00000283635, NKX3-1, LRP3, ENSG00000177738, GCSHP2, CLEC4G, AL022313.2, AC007950.2, WDR90, ENSG00000283040, CABIN1, OSGIN1, ENSG00000258507, PRKCQ, ARL6IP6, TRAPPC9, AC018730.1, HOXA11-AS, ALKBH7, RGPD8, MAST2, ENSG00000257221, AKAP3,
SLC47A2, SYT16, MCM6, DYNC1LI2, DSCR4, PDCD6IPP2, FRMD6-AS1, DNAI4, ENSG00000259338, BUB1, NTF4, ZNF700, LEFTY1, LOC105376892, ENSG00000251204, CCDC169, AL049874.3, AC009560.1, AL139317.1, ENSG00000279407, JMJD4, PRKCZ, ENSG00000281311, USP51, ENSG00000263368,
DUS1L, PCED1A, LYST, ENSG00000260678, SLFN11, RPS8, TMCO4, TRBV6-5, ENSG00000226864, ENSG00000186184, CAPN10, MYBL2, AP003068.3, B4GAT1-DT, SURF2, ENSG00000273004, ENSG00000267986, RHBDL3, SP140, MIS18BP1, CAPN14, BNC1, CLDN23, LINC03009, MBL1P,
NDP, TOB1, CACNA1G, IFT70A, ARHGEF25, USF2, SMIM24, ENSG00000254119, TMEM14A, NOPCHAP1, MAP3K20, CD180, EXOSC3, SENP6, NUMA1, TMC6, LCN2, ZFAND2AP2, TRAJ23, AC068790.6, MALT1-AS1, LHFPL5, RGS7BP, CCDC62, RNU6-1150P,
ENSG00000213721, CCDC127, RASSF6, AGGF1P7, AL031733.2, NMUR1, PSMC4, CBX1, SYT12, ENSG00000237679, GSAP, MIR3922, EPPK1, CD28, ENSG00000261431, MCF2L, RN7SL616P, PINX1, PPCS, OTOG, HNF4A-AS1, HIVEP1, DVL1, ENSG00000260927, CDCA4P3,
TYW5, CEBPB, GNL3L, XPO7, ENSG00000233929, SNHG33, VAV1, PI16, C1orf21-DT, JPX, ZNF382, SLC4A8, WDR5, MMP25, NDUFS1, AC009487.1, L3MBTL3, ENSG00000258404, AC005523.1, SEPTIN7P13, RN7SKP4, RPL23AP77, PTPN18, PAQR3, ENSG00000225398,
EID1, ENSG00000283221, LOC101929104, ANXA2R, HTT, SNX33, AL451085.1, SNX7, YWHAZ, ENSG00000254860, SLC25A46, ENSG00000279446, AC127024.2, MRPL34, ENSG00000273015, WDR77, MICAL1, LINC02872, SAP25, GSE1-AS1, NUTM2B-AS1, MAGI1, CAMSAP1, MIR4515, TRIP12,
ZNF460, LNX1, SPSB3, KMT5B, GATD1-DT, ZGRF1, RPLP2P4, ZNF841, ENSG00000227295, SLC44A3, XIST, C3orf52, PRKD2, NALF1, PNO1, ENSG00000244273, PATZ1, AL163953.1, ENSG00000228242, MTCYBP21, PIK3CB, AL357314.1, RPL13AP18, IFT74, AL160313.1,
CARD19, IFT38, FOXP2, ENSG00000278480, NTAN1, ENSG00000200084, NHSL1, RHNO1, MIR744, TULP2, MIR4456, ENSG00000260455, AC027277.1, XKR6, ZNF182, PAGE4, ANKRD13C, LOC403312, ENSG00000254427, RPL30P12, EMC9, FAM184B, Z99943.1, RN7SL717P, SNU13,
ENSG00000230091, ZNF350, ENSG00000228261, CMTM8, YJU2, AL929236.1, PSMD7-DT, GLT6D1, ENSG00000229086, LERFS, ZNF683, AP001439.1, SHCBP1L, AC121761.2, ENSG00000217783, ITK, CHCHD2, DPYSL5, GBP3, FGF20, JSRP1, RB1, RFX2, RCC2, SIX3,
ENSG00000244247, GATAD1, ITFG2-AS1, ATXN7L1, SUGT1P4-STRA6LP, ENSG00000258384, SCML4, KIFC1, TFPI2, AC010333.3, ENSG00000279067, ZNF630, SAE1, NEK10, BCCIP, SIN3B, C1QL1, NPAS3, LRRC58, INSYN2B, ORMDL2, SDR39U1, AP1M1, FZD7, TEX261,
ENSG00000237525, THAP4, LINC00629, USO1, LRRIQ4, AL049840.5, CD83, GGN, RABEP1, CDK17, RCN1, MARK2P18, IGBP1, DIAPH2, MBIP, DNAJC19P4, ENSG00000271248, ENSG00000225979, MIR5189, KCNJ5, AC009248.2, REEP2, MAN2A1, ENSG00000281571, PAPOLG,
AC115618.1, LCMT1, HOXD8, ENSG00000238045, LEF1-AS1, GPM6B, RPP21, ENSG00000276229, AC010719.1, C3orf85, MIR132, AC007405.3, ENSG00000229046, MCAM, GLUD2, TULP1, RAB23, ART3, RHPN1-AS1, LGR4, KRT87P, PDX1, LIMD1, FXR1, AP001011.1,
ENSG00000253120, KCNV2, ENSG00000277981, ATG13, H3C10, HEY2-AS1, ARL2, ZNF687, L1CAM, ENSG00000178636, NKX3-2, CAMK1D, SNORD101, CTBP1-DT, RNU4-42P, MIR22HG, ENSG00000264345, AC027801.4, POLD4, CENPX, BEGAIN, LOC101927727, SNORD14, ZNF519, POU2AF1,
ZNF354A, ANP32AP1, H3P30, ENSG00000254286, XPNPEP1, AC026726.1, RCAN1, ENSG00000277142, NDFIP2, AC092803.1, AC092162.2, NFE2L2, HMGB3P28, AL353801.3, SLC43A3, LNPEP, CNTN6, ENSG00000251107, KBTBD12, LNC-RHL1, NEURL3, ZNF606-AS1, TBL1XR1, BASP1, CHSY1,
EFEMP2, NDUFAF5, RNF6, SPOUT1, EID2, RPL19, GABRG1, USP8, UBLCP1, LOC390282, CABP7-DT, MCL1, STAG1-DT, CNPPD1, TIGD6, ENSG00000258290, ZNF577, ALDH3A1, ENSG00000273154, AC105020.6, LRCOL1, HDGFL1, PELP1, ANO1, KIF19,
ARHGEF40, AC008537.4, AL683887.1, PCBP4, MOGS, ENSG00000213438, NFATC2, ZFP90, USP46, CAPN2, CCNY, ICMT-DT, FCGR1A, CFAP119, KRT19P2, HLTF, WDR4, NPM1P30, MMADHC-DT, ENSG00000265798, DYNLT2, HASPIN, GIGYF2, SACK1E, LSM14B,
TIPE2, RPL21P54, OSTM1-AS1, ENSG00000268163, SEC22C, FCMR, CFAP43, OIP5-AS1, FOLH1, SEMG2, ENSG00000283142, ANO7, BNIP3P44, CTNNAL1, MYC, ENSG00000234494, SEPTIN4, ENSG00000205361, ENSG00000257582, TSKU-AS1, LINC03234, CPPED1, LEPROT, MGMT, ENSG00000279491,
AC131238.1, FAM3C, TEX14, LGALS3BP, DNTTIP2, DDRGK1, GLI1, ENSG00000228667, DENND4B, TRGJ1, AL589765.4, FLG-AS1, ENSG00000279579, NUDT16-DT, AC090116.1, ZMYND15, MTDHP1, PPCDC, SEPTIN7-DT, C10orf71, SETD4, RTP2, PRSS3, RGS13, AC117386.2,
EOMES, C8G, ENSG00000253125, CRIPTO, NPPB, AC023128.1, TSPEAR-AS1, ZCCHC4, ENSG00000258082, AC093627.3, PRKAA2, SETX, ENSG00000229211, LCE3D, ENSG00000259924, ENSG00000277922, RSPH14, BCAT2, UBP1, RHOF, FCAR, SLC17A3, SLC25A39, H2AC13, HIBADH,
H2AZ2-DT, EPB41, SLC23A1, CACNA1A, MIR149, AC107952.2, LMTK1, ENSG00000278708, ENSG00000229782, GPR85, GSDMD, MANCR, ENSG00000220378, JTB-DT, NAT10, ENSG00000169093, ZNF879, CES5A, CDK6, MAPKAPK5-AS1, MTND6P14, TEX55, SPRYD7, AP000347.2, AP001116.1,
ERVK3-1, AC018521.6, TFAP2E-AS1, LCA5, ZNF500, SNORD12C, ENSG00000261235, SRCIN1, IL17RB, MIMS1, RNU2-63P, FADS3, KDM1A, FANCB, ENSG00000224730, CCDC57, DISP1, SNX6, VEZT, LINC02131, RPSAP65, DNMT3A, AC087477.5, EIF4E2, MYBL1,
RN7SKP152, MYO15A, TMEM131, LANCL2, LOC124900295, MSMP, NDUFB2-AS1, ERC2, CCNC, DUTP6, FAM110C, WRAP73, RNU6-414P, CNGA4, AC061961.1, PDCL3, IMMP1L, YWHAQ, ALKBH3-AS1, ZNF805, STIM2-AS1, ABTB1, ENSG00000249352, ENSG00000282840, MFN2,
ENSG00000273674, ERCC6L2, RNA5SP63, MIPOL1, RHOT2, ENSG00000258679, AC025280.2, LOC101929536, PARP10, CRK, FARS2-AS1, ZNF582, ATG101, PHACTR1, LINC02292, TMEM181, TCF25, PAAF1, PCSK5, VSIG10L, KRTAP6-2, SMG7, ABITRAM, USP6NL, TMEM183A,
GATD1, RNU6-103P, BLOC1S1, VRTN, RHOH, MAST3, NEUROG1, NBPF9, ENSG00000262728, SLC25A29, ANXA9, CRELD1, FRMD5, RNU11, PXN-AS1, CLEC7A, ANKRD30B, ENSG00000259720, ZNF442, TEAD2, MIR4513, KHDRBS1, UEVLD, AC011466.1, IGFBP6,
KIF3B, PEG10, ENSG00000227671, SNAI3, ANXA4, GLS2, AP000426.1, AC245014.3, MAGOH-DT, AC005828.3, CDC7, CEBPA, ENSG00000269139, CNPY4, PPDPF, AC254629.1, B4GALT4, ZBTB7A, ENSG00000267990, LOC124904535, ATP6V1H, COG4, APOOL, ENY2, KIF1A,
LOC102724877, CBLL1-AS1, SCMH1-DT, IFI16, ENSG00000273472, ENSG00000280166, MEIOB, KIAA0408, WWC2-AS1, ZNF691-DT, RGS14, LINC03034, HACL2, CLSTN2, UBR1, ANKRD18B, ENSG00000237499, OMA1, THYN1, EYA2-AS1, SLC25A12, LCE1E, GPAT3, RN7SL612P, LINC03016,
TPT1P5, BTBD10, MITD1, PKP2, MIR6068, IFT70B, CCDC190, PDF, AFF4, RPL18A, GTPBP6, C1QTNF1, ENOX1, SNHG12, SVIP, TBP, PIKFYVE, HSPA1B, POLL, SOBP, CDH3, SMG1P3, AC093833.1, SYNGR3, PIGL,
KRTAP9-1, TMT1B, FBXO21, RPL21P117, ENSG00000255236, HGH1, ENSG00000253882, EEF1G, LINC00494, ENSG00000228485, NXPH3, SLC4A3, EXOSC9, CLPX, SMYD2, SNAPIN, LINC01671, ENSG00000275725, KIF2A, AC018648.1, DNA2, RPRD1B, ZNF485, SMUG1, CACNG1,
ABCA10, GARIN4, ENSG00000260519, ZNF547, VMA22, MEAF6, NANOS1, TMEM167B, UQCRFS1-DT, KCNH1, ENSG00000224505, AC018697.1, UTF1, ENSG00000245059, KCTD9, ALAS1, ATP5F1C, LILRB5, TNNT3, HSD17B1-AS1, EIF4A1, LINC01730, ZNF570, GATA3, GALNT13,
SLC35F1, HYAL2, ENSG00000234350, TIMP2, ENSG00000226965, DDX20P1, MSANTD3, CCL4, ENSG00000244556, LOC124900263, SLC36A1, EIF1B, OS9, GLMP, EPS8L3, POLR2J, LMLN, ENSG00000225675, RTBDN, TPCN2, RARA, TMEM170B, MRGPRX2, ETV7, EDN3,
ENSG00000279838, MIR6796, SEC24B-AS1, CCDC69, ZFX, FAM216A, SLC38A9, ENSG00000234664, BBS4, MED29, AP000439.3, MTND6P21, ZNF423, ITSN2, AMER2, ENSG00000259079, TPM1, ZNF609, MRPL14, SELENOH, PDPR, ENSG00000260240, ENSG00000237861, NUCLEOLIN, AL034397.2,
ENSG00000224786, PPM1K-DT, SMC1B, AC131934.1, CYP2G2P, LINC00668, ELP1, ITIH6, MACROD1, ARRDC2, RPL29P2, ENSG00000241950, COX4I1, ENSG00000246560, GLO1, ZNF576, RFK, P3H4, ENSG00000240667, AL133346.1, CX3CR1, TNFRSF10B, EFNB2, ENSG00000258965, AC004948.1,
ENSG00000274500, ARRDC1, ENSG00000267179, PRCP, HGFAC, TIMM9, H3P13, EXOSC7, ZSCAN32, LINC01209, PSMA6, AC027088.2, UBE2G1, HTRA2, AKR1C8, ITGB3BP, FNDC3A, HYCC1, CYP4F3, TMEM52, RPAP2, DNAJC5G, ENSG00000232389, MIR193B, REEP5,
ENSG00000249650, GFOD2, MGRN1, ENSG00000250299, ANKRD2, SDHAF4, SORT1, HEY1, PAIP1, COPB2, IQCN, RNU6-665P, ZNF358, PTGS2, TXN, MIR4314, GAGE10, MYO3A, IGHV3-23, NABP2, PITPNA, ST8SIA5-DT, ETNK2, LYPD6B, CD164L2,
RFC5, AVP, KLLN, ZNF449, ENSG00000231547, MAP1S, ITGA6, TPH1, PLAU, SLC16A7, PFKFB2, FAM170B, ENSG00000225806, TCEAL8, ENSG00000223749, HOXA10-AS, RGL2, SCARNA17, TCP11, ST7L, BCL2, RNF34, NBEAP4, GTF3C6, MSI2,
ENSG00000266929, PACC1, PLLP, ACO1, POLR3E, IARS2P1, UBASH3A, SLC9A9, LOC101929566, INPP5B, FKTN, LINC02739, LOC124900283, FTX, ENTPD6, PANK4, HPSE, LINC00877, LINC00200, LINC01944, SOCS4, FLAD1, AP000911.1, B4GALNT4, MTHFD1L

Factor: RNF2 (ring finger protein 2)
